Organism: Sus scrofa
Source: Gene Ontology annotations
Aspect: biological process
Evidence codes: IBA biological aspect of ancestor; IEA electronic annotation

Genes annotated directly (6):
- AKR1C1 (aldo-keto reductase family 1, member C1): involved in, IBA
- AKR1C2 (putative aldo-keto reductase family 1 member C2): involved in, IBA
- SULT1C4 (sulfotransferase family 1C member 4): involved in, IEA
- AKR1A1 (aldo-keto reductase family 1 member A1): involved in, IEA
- AKR1B1 (aldo-keto reductase family 1 member B): involved in, IEA
- AKR1C3 (aldo-keto reductase family 1 member C3): involved in, IBA

GO term: doxorubicin metabolic process
The chemical reactions and pathways involving doxorubicin, an anthracycline antibiotic, used in cancer chemotherapy.
Identifier: GO:0044598
Parent terms: is a glycoside metabolic process; is a polyketide metabolic process; is a primary alcohol metabolic process; is a ketone metabolic process; is a tertiary alcohol metabolic process
